Organism: Mus musculus
Source: Mouse Genome Informatics, Mammalian Phenotype annotations of single-gene genotypes

Genes whose perturbation gives this phenotype (4):
- Abhd2 (abhydrolase domain containing 2): Abhd2<em1Lshko>/Abhd2<em1Lshko> PMID:34568325
- Cbs (cystathionine beta-synthase): Cbs<tm1Unc>/Cbs<tm1Unc> PMID:16984962
- Gnrh1 (gonadotropin releasing hormone 1): Gnrh1<tm1.1Hjn>/Gnrh1<tm1.1Hjn> PMID:21368045
- Nsmf (NMDA receptor synaptonuclear signaling and neuronal migration factor): Nsmf<tm1.2Mrkr>/Nsmf<tm1.2Mrkr> PMID:26977770

Phenotype: short diestrus
decrease in the length of the diestrous phase of the estrous cycle in female animals
Identifier: MP:0009012
Synonyms: decreased diestrous phase duration; short diestrous; short dioestrous
Parent terms: is a abnormal diestrus
